regulation of male germ cell proliferation
Mus musculus, Gene Ontology annotations

Any process that modulates the frequency, rate or extent of male germ cell proliferation.

Identifier: GO:2000254
Parent terms: is a regulation of germ cell proliferation
Regulates: regulates male germ cell proliferation
Child terms with annotated genes: negative regulation of male germ cell proliferation (4); positive regulation of male germ cell proliferation (3)
Aspect: biological process
Evidence codes: IMP mutant phenotype

Genes annotated directly (1):
- Rspo1 (R-spondin 1): acts upstream of or within, IMP PMID:21991325

Shown not to apply (1):
- Rhbdd1 (rhomboid domain containing 1): involved in, IMP PMID:19358743

Further genes annotated to more specific terms (7):
- Cib1 (calcium and integrin binding 1)
- Ptgds (prostaglandin D2 synthase (brain))
- Il18 (interleukin 18)
- Ptgdr2 (prostaglandin D2 receptor 2)
- Prdx4 (peroxiredoxin 4)
- Src (src proto-oncogene, non-receptor tyrosine kinase)
- Hpgds (hematopoietic prostaglandin D synthase)
